Organism: Homo sapiens
Source: GenCC gene-disease validity submissions

Genes (1):
- DAG1 (dystroglycan 1): strong (autosomal recessive, Genomics England PanelApp); supportive (autosomal recessive, Orphanet) PMID:14678799 PMID:21388311; definitive (autosomal recessive, G2P) PMID:21388311

Disease: autosomal recessive limb-girdle muscular dystrophy type 2P
Identifier: MONDO:0013440
